GO term: nuclear migration along microtubule
Species: Sus scrofa
Database: Gene Ontology annotations
Description: The directed movement of the nucleus along microtubules within the cell, mediated by motor proteins.
Identifier: GO:0030473
Synonyms: microtubule cytoskeleton-dependent nuclear positioning; microtubule cytoskeleton-dependent nucleus positioning; microtubule-dependent nuclear positioning; microtubule-dependent nucleus positioning; microtubule-mediated nuclear migration; nuclear migration, microtubule-mediated
Parent terms: is a nuclear migration; is a organelle transport along microtubule
Child terms with annotated genes: nucleokinesis involved in cell motility in cerebral cortex radial glia guided migration (1); dynein-driven meiotic oscillatory nuclear movement (11)
Aspect: biological process
Evidence codes: IBA biological aspect of ancestor

Genes annotated directly: involved in, IBA (4):
DCTN2, TMEM201, ACTR1A, ACTR1B

Further genes annotated to more specific terms (10):
- DCTN3 (dynactin subunit 3)
- DCTN5 (dynactin subunit 5)
- DCTN1 (dynactin subunit 1)
- CAPZB (capping actin protein of muscle Z-line subunit beta)
- DCTN4 (dynactin subunit 4)
- SUN1 (Sad1 and UNC84 domain containing 1)
- ACTB (actin beta)
- ACTR10 (actin related protein 10)
- CAPZA1 (capping actin protein of muscle Z-line subunit alpha 1)
- DCTN6 (dynactin subunit 6)
